# fructose-6-phosphate binding

Organism: Rattus norvegicus
Source: Gene Ontology annotations
Aspect: molecular function
Evidence codes: IBA biological aspect of ancestor; IDA direct assay; IEA electronic annotation; ISO sequence orthology; ISS sequence or structural similarity

Binding to fructose 6-phosphate.

Genes annotated directly (5):
- Gckr (glucokinase regulator): enables, ISS; IBA; ISO
- Pfkfb1 (6-phosphofructo-2-kinase/fructose-2,6-biphosphatase 1): enables, IDA PMID:7619077
- Pfkl (phosphofructokinase, liver type): enables, IDA PMID:2931076; IDA PMID:4273555; IBA; IEA; 1 more
- Pfkm (phosphofructokinase, muscle): enables, IDA PMID:12161; IDA PMID:2931076; IDA PMID:3159721; IBA; 1 more
- Pfkp (phosphofructokinase, platelet): enables, IDA PMID:2931076; IBA; IEA

Identifier: GO:0070095
Synonyms: fructose 6-phosphate binding
Parent terms: is a anion binding; is a carbohydrate derivative binding
